# MP_ABNORMAL_BLOOD_VESSEL_ELASTIC_TISSUE_MORPHOLOGY

Organism: Mus musculus
Source: MSigDB 2026.2.Mm, Mammalian Phenotype Ontology

any structural anomaly of the elastic tissue layer that lines a blood vessel layer

Members (25):
Acadm, Acta2, Arhgap18, Atp7a, Col1a1, Col3a1, Csf2, Ctsa, Des, Efemp2, Eln, Emilin1, Fbln5, Fbn1, Gulo, Idua, Lox, Ltbp4, Mgp, Mus81, Poldip2, Slc2a10, Tgfbr1, Tgfbr2, Timp3

Exact source: MP:0006083
